Organism: Homo sapiens
Source: Enrichr library Rummagene transcription factors
Set type: gene sets mined from supplementary tables of open-access papers
Resource: https://rummagene.com/

Genes (25):
- BORCS8 (BLOC-1 related complex subunit 8)
- CLOCK (clock circadian regulator)
- F2 (coagulation factor II, thrombin)
- H2AZ2 (H2A.Z variant histone 2)
- H2BC11 (H2B clustered histone 11)
- IL6 (interleukin 6)
- MECP2 (methyl-CpG binding protein 2)
- MTERF1 (mitochondrial transcription termination factor 1)
- MTHFS (methenyltetrahydrofolate synthetase)
- NABP2 (nucleic acid binding protein 2)
- NKX2-5 (NK2 homeobox 5)
- NR1D1 (nuclear receptor subfamily 1 group D member 1)
- NR5A2 (nuclear receptor subfamily 5 group A member 2)
- PITX2 (paired like homeodomain 2)
- POLI (DNA polymerase iota)
- POLL (DNA polymerase lambda)
- POLM (DNA polymerase mu)
- POU6F1 (POU class 6 homeobox 1)
- RARA (retinoic acid receptor alpha)
- SATB1 (SATB homeobox 1)
- SOX2 (SRY-box transcription factor 2)
- TBP (TATA-box binding protein)
- TDG (thymine DNA glycosylase)
- YY1 (YY1 transcription factor)
- ZBP1 (Z-DNA binding protein 1)

Set: PMC4820104-pone.0152929.s014.docx-0-RXRA RXRA
Study: PMC4820104
